Decitabine
Homo sapiens, DSigDB

Evidence: approved drug, PubChem bioassay activity

Targets (7):
- DNMT1 (DNA methyltransferase 1)
- DNMT3A (DNA methyltransferase 3 alpha)
- GMNN (geminin DNA replication inhibitor): Potency 0.2311 uM
- NR1H4 (nuclear receptor subfamily 1 group H member 4): Potency 10.5901 uM
- PAX8 (paired box 8)
- TDP1 (tyrosyl-DNA phosphodiesterase 1): Potency 0.0411 uM; Potency 0.1032 uM; Potency 0.1496 uM; Potency 0.2661 uM
- TP53 (tumor protein p53): Potency 0.2371 uM
